# AADN04011577.1

Organism: Gallus gallus
Source: miEAA, miRBase Chromosomes mature

microRNAs (2):
- gga-miR-1754-3p
- gga-miR-1754-5p
